MBNL2 (muscleblind like splicing regulator 2)
Homo sapiens, ChEA3 tissue library, adipose

Content: genes co-expressed with the factor in samples of this tissue

Co-expressed genes (300):
MBNL1 PPM1A RSBN1 QKI PAFAH1B1 DPP8 SMAD4 PUM2 RNF38 OSBPL9 ZMYND11 MEF2A GPBP1 CCNT2 MSL2 KRIT1 MTF2 VEZF1 AEBP2 ELF2 ATF2 SPAG9 PALS1 PLCB4 CREBRF
SRSF10 PRP4K MAP4K3 PAPOLA KDM7A FBXO11 CPEB3 GGNBP2 BMPR2 PTBP2 SGMS1 SLAIN2 LRP6 DDX5 TAPT1 RBM26 PCMTD1 MAGI3 PKN2 TENT4B PURB ZNF326 RP11-597D13.7 RPS6KA3 TOP2B
VPS54 ZDHHC21 CPEB4 PUM1 LUC7L2 PPP4R3A WDR26 CNOT6L TBC1D15 MBTD1 PICALM MAPK8 USP12 SP4 IGIP CEP120 RELCH ZNF148 YTHDC1 SP3 KMT5B PPP1CB RBM39 CD2AP UBL3
DYRK1A AFTPH DDX3X FBXW7 SENP6 KPNA4 KBTBD2 TAB2 RNF180 WWP1 ZBTB18 DLG1 FCHO2 PPP4R3B TTC19 AGFG1 RAPGEF4 HNRNPA2B1 BNIP2 HNRNPH1 HNRNPA3 ZDHHC17 WAC SF3B1 LIMCH1
RPS6KB1 MAP3K2 KDM6A ITSN2 FHIP2A CEP57 ANGEL2 SLC35A3 FBXO3 PIAS1 EEA1 SKAP2 TCF4 NR1D2 SYNJ1 ITGA1 HBP1 CCDC186 TM9SF3 NONOP2 ZFC3H1 ULK2 CREBZF YTHDC2 ABCA5
KLHL23 LRCH1 CPSF6 PAXBP1 RP11-490K7.4 CSDE1 CTDSPL2 SH3D19 TLK1 RFX3 ZNF207 ABI1 KLHL24 FAR1 ARID4A RMND5A DACH1 TENT2 SPTLC2 TRIM33 NSD3 RBBP6 CASD1 DDX6 METTL14
ZC3H11A TASOR RSRC2 MYSM1 RIOK3 SEPTIN7 JAK2 PPP2R5E STAG1 SON RCOR3 MYO6 FBXL3 UBE2B MSANTD2 SYNCRIP KLF3 IKZF5 SMC5 HNRNPK NEK7 TMEM168 RALGAPB C6orf62 ZBTB44
RAP1B ETV3 LPGAT1 APPL1 FBXW2 KDM3A ATP8A1 KTN1 PCF11 TNRC6A SGK3 ESYT2 BCLAF1 RB1CC1 PBX3 FNBP1L BRAF MFSD6 PREX2 CERT1 CNOT6 ZNF441 KLF9 XIAP BET1P1
MON2 PIK3CB FOLH1 CDK13 DDR2 PELI2 SERINC1 NIPBL RANP4 CPNE8 PPP3R1 MKLN1 VAMP4 OGA CYBRD1 UFL1 PIKFYVE LSM14A N4BP2L2 ANAPC4 PJA2 EPB41L2 PRKAR1A HECA ZNF33A
SREK1IP1 SLK RNF138 CNBP SUZ12 GPR155 BTAF1 CCDC39 NAB1 PHF10 OGT HNRNPA1L2 THUMPD1 STAM2 CPED1 EIF5 CAB39 GABPA PLCL1 PCGF5 FIGN SENP7 BICRAL BRWD3 TSPAN2
RNF19A DCUN1D4 ZNF24 HMGB1 MAN1A2 TEAD1 CLASP2 UBE2D3 HIPK1 KLHDC1 STX7 CLINT1 KATNBL1 EMSY EIF4G2 FSD1L AC013461.1 ARFGEF1 THOC1 CP HECW2 UACA RBMS1 TRAPPC6B OXR1
TMEM106B DOCK4 LATS1 USP47 SAMD8 CELF1 NR2C2 ALG10B HOXA2 TOMM20P2 RIC8B CELF2 MECOM POLI EPS15 ARL15 DNM3 SLC25A36 SRSF5 KAT2B VCPIP1 SEMA6D VAV3 ZNF10 DNAJB14
